Poly(ADP-ribose) polymerases (PARP)
Homo sapiens, HGNC gene groups

Poly (ADP-ribose) polymerase ( PARP ) is a family of proteins involved in a number of cellular processes involving mainly DNA repair and programmed cell death. References: PMID:24875882, PMID:25747399.

Identifier: HGNC group 684

Members (17):
PARP1, PARP10, PARP11, PARP12, PARP14, PARP15, PARP16, PARP2, PARP3, PARP4, PARP6, PARP8, PARP9, TIPARP, TNKS, TNKS2, ZC3HAV1
